# regulation of ascospore formation

Organism: Nakaseomyces glabratus CBS 138
Source: Gene Ontology annotations
Aspect: biological process
Evidence codes: IEA electronic annotation

Any process that modulates the frequency, rate or extent of ascospore formation. An example of this process is found in Saccharomyces cerevisiae.

Genes annotated directly (1):
- CAGL0I03498g: acts upstream of or within, IEA

Further genes annotated to more specific terms (2):
CAGL0C02453g CAGL0D04620g

Identifier: GO:0034307
Parent terms: is a regulation of cell cycle process; is a regulation of sexual sporulation resulting in formation of a cellular spore; is a regulation of cell development
Regulates: regulates ascospore formation
Child terms with annotated genes: positive regulation of ascospore formation (1); negative regulation of ascospore formation (1)
